VPS53 (Saccharomyces cerevisiae): relations recorded in curated interaction databases

VPS53 interacts with ARL1 (IntAct/BioGRID) [PMID 12620189]; CCR4 (BioGRID) [PMID 29158339]; FCP1 (BioGRID) [PMID 22875988]; NAB2 (BioGRID) [PMID 19840948]; SSA1 (IntAct) [PMID 19536198]; SSA2 (IntAct) [PMID 16429126, 19536198]; TAF7 (BioGRID) [PMID 22875988]; VPS51 (IntAct/BioGRID) [PMID 12377769, 12446664, 12686613, 27428774]; VPS52 (IntAct/BioGRID) [PMID 10637310, 11805826, 12377769, 12686613, 16429126, 16554755 and 1 more]; VPS54 (IntAct/BioGRID) [PMID 10637310, 11805826, 12377769, 16429126, 16452629, 16554755 and 2 more].
VPS53 is in a complex with VPS51 (IntAct) [PMID 14681455]; VPS52 (IntAct) [PMID 14681455]; VPS54 (IntAct) [PMID 14681455].